Organism: Homo sapiens
Source: Enrichr library Rare Diseases AutoRIF ARCHS4 Predictions
Set type: genes associated with a disease
Resource: https://amp.pharm.mssm.edu/geneshot/

Genes (200):
CD14, ISG20, ATF5, EHD1, RELB, ZNRF2, SQOR, ACOD1, IFIT3, MX1, ACSL1, IFI30, BATF, TYMP, TSPAN33, C1QC, CD83, PFKFB3, NECTIN2, SLC43A3, SRC, TNFRSF1B, TNIP1, GPR84, IRF5,
FCAMR, IFIT2, CH507-9B2.1, ADPRH, PARP10, RNF19B, TICAM1, SBNO2, MOB3C, OASL, GRINA, OAS1, HELZ2, CCL3, NINJ1, LILRB5, MAPKAPK2, SOD2, PLEKHM2, IFIH1, LILRB4, CTSH, B4GALT5, IRF7, OAS2,
PILRA, IL10, GADD45B, KMO, EPOP, RAB7B, ABTB2, TRIP10, TNF, CTSZ, SERPINB2, EPSTI1, CYP27B1, IFI35, ZNFX1, SOCS3, LITAF, DUSP5, PSAP, DOT1L, TNFAIP2, ABCD1, CD4, IER3, GPR132,
CXCL11, VSIG4, CD86, CHMP4B, ZC3H12A, PLAUR, CD80, CMPK2, AMPD3, STAB1, TNFSF9, PARP12, MMP9, BATF2, NFKBIE, SLC43A2, ICAM1, FTL, SLC15A3, GBP1, COXFA4L3, FOLR2, RASL11A, CXCL8, TNFAIP8,
IRAK2, TAP1, LACTB, CD274, RIPK1, SIGLEC1, FCER1G, RAB20, PI4K2B, EMILIN2, MGAT1, IL10RA, CEBPB, LAMP1, LAP3, TRIM25, LGALS9, GM2A, CXCL3, TNIP3, CCRL2, CD163, NFKB2, TRAF1, METRNL,
CCR5, PTPN1, HCK, PARP14, CTSB, MX2, TPRA1, PIM3, CAPG, RNASE1, CASP5, MYO9B, PIK3AP1, LGMN, SPSB1, ELL, DUSP2, PML, MMP19, NR1H3, CCL3L1, BCL3, CREG1, IL15RA, CCL3L3,
GRAMD1A, ADORA2A, PIK3R5, UNC93B1, USP12, ARHGAP31, XXBAC-BPG116M5.17, BCL2A1, OGFR, MAN2B1, FLVCR2, RAB35, SLAMF7, C1QA, MSC, ACP5, SLAMF1, ISG15, SIRPA, NFKB1, ARHGEF11, C3AR1, LILRB1, SLC2A6, LILRB2,
SPHK1, DHX58, STAT5A, IL1RN, KCNN4, FCGRT, GRN, CD40, CD68, DRAM1, PLEKHO1, TOM1, OSCAR, STX11, CLCF1, NEURL3, GBP2, SOCS1, FFAR3, IL1B, RSAD2, IL27, INSIG1, PTGS2, NIPAL4

Set: Antisynthetase syndrome
